GO term: regulation of brown fat cell differentiation
Species: Macaca mulatta
Database: Gene Ontology annotations
Description: Any process that modulates the rate, frequency, or extent of brown fat cell differentiation. Brown fat cell differentiation is the process in which a relatively unspecialized cell acquires specialized features of a brown adipocyte, an animal connective tissue cell involved in adaptive thermogenesis. Brown adipocytes contain multiple small droplets of triglycerides and a high number of mitochondria.
Identifier: GO:0090335
Parent terms: is a regulation of fat cell differentiation
Regulates: regulates brown fat cell differentiation
Child terms with annotated genes: positive regulation of brown fat cell differentiation (13); negative regulation of brown fat cell differentiation (3)
Aspect: biological process
Evidence codes: IEA electronic annotation; ISS sequence or structural similarity

Genes annotated directly (3):
- FTO (FTO alpha-ketoglutarate dependent dioxygenase): involved in, IEA
- LEP (leptin): involved in, IEA; ISS
- SIRT1 (sirtuin 1): involved in, IEA

Further genes annotated to more specific terms (16):
BMP7 CBX4 FFAR4 FLCN FNDC5 HNRNPU METRNL NAPEPLD PTGS2 RREB1 SIX1 SLC7A10 SOX13 TRPV4 VSTM2A ZBTB7B
